Organism: Drosophila melanogaster
Source: Gene Ontology annotations
Aspect: biological process
Evidence codes: IMP mutant phenotype

Genes annotated directly (4):
- Grip128 (Grip128): involved in, IMP PMID:16971473
- Grip75 (Grip75): involved in, IMP PMID:16971473
- mud (mushroom body defect): involved in, IMP PMID:16510791
- polo (polo): involved in, IMP PMID:10954431

GO term: spindle assembly involved in female meiosis II
The aggregation, arrangement and bonding together of a set of components to form the spindle during meiosis II of a meiotic cell cycle in females. An example of this is found in Drosophila melanogaster.
Identifier: GO:0007058
Parent terms: is a spindle assembly involved in female meiosis; part of female meiosis II
